# hsa-miR-1304-5p

Organism: Homo sapiens
Source: DIANA-TarBase v9

Targets supported by Chimeric fragments (1):
- IRF2BP2 (interferon regulatory factor 2 binding protein 2)

Targets supported by HITS-CLIP (166):
ABCB7, AFF3, AGFG1, AGK, ANK3, ANKRD17, ANKS1B, ARFGEF3, ARHGAP32, ARID2, ASIC1, ATP1A1, ATP1A3, BAZ1A, BCORL1, BMP3, C3orf70, CAB39, CCDC88A, CCNG1, CDYL, CELF1, CHD3, CHD7, CHL1,
CLTC, CNOT7, CPEB4, CRY2, CSRNP3, CTNND2, CYP2R1, DCAF12, DCAF5, DCHS1, DDX56, DICER1, DMXL1, DNAJC6, DNM1L, DPF3, DVL3, E2F3, EEA1, EIF3L, ELAPOR1, ELAPOR2, ELL2, ENSG00000198211, ENSG00000267303,
ENSG00000285505, EPC2, ESR2, ESS2, FAM171A1, FOXJ3, FSTL1, FXN, GADD45GIP1, GLI3, GNG3, GPM6B, GPR161, GPX7, GRIA3, GRK5, GXYLT1, H1-4, H1-5, HIBADH, HNRNPA0, HNRNPDL, IBTK, ITGB1BP1, JARID2,
KALRN, KIAA1549, KLF6, KLHL18, LAMB2, LIPG, LRP6, LRRC8A, MAGED2, MAGI2, MAP2, MARCHF6, MEF2C, MEIS2, METAP1, MID1, MLC1, MSL1, MT-CO3, MT-CYB, MTA2, MXD1, MYH10, NFIA, NHSL1,
NR4A2, NRIP1, NSD1, P3R3URF-PIK3R3, PAG1, PCBP2, PCLO, PIERCE2, PIK3R3, PLPPR1, PLXNA2, PLXNA4, PODXL, POGZ, PPP1R8, PPP4R1, PPP4R3B, PRKAA1, PSKH1, PSMD5, PTBP2, QSER1, RALGPS2, RAP2A, RAPGEF1,
RAPGEF2, RAVER1, RELN, RIMS1, RNF130, RNF145, RRP7A, RUFY2, SALL1, SAP130, SCAMP1, SIRAL1, SLC35B1, SLC4A8, SLIT1, SMARCA2, SNCAIP, SOCS7, SOX11, SOX9, SREBF2, SRGAP1, SRGAP2, SYT11, SYT14,
SYT7, TCN2, TFDP1, TIPRL, TRIM2, TRIM37, TRIM8, TUBB3, TXNIP, UBR4, UNK, UQCRC2, ZBTB10, ZFP36L2, ZNF354A, ZNF510

Targets supported by HITS-CLIP, PAR-CLIP (1):
- CALM2 (calmodulin 2)

Targets supported by PAR-CLIP (85):
- TNPO2 (transportin 2)
- NUP107 (nucleoporin 107)
- XIAP (X-linked inhibitor of apoptosis)
- BSG (basigin (Ok blood group))
- OGT (O-linked N-acetylglucosamine (GlcNAc) transferase)
- SDE2 (spliceosome associated SDE2)
- FAM222B (family with sequence similarity 222 member B)
- CLDND1 (claudin domain containing 1)
- PTOV1 (PTOV1 extended AT-hook containing adaptor protein)
- KLHL15 (kelch like family member 15)
- C5orf15 (chromosome 5 open reading frame 15)
- MED14 (mediator complex subunit 14)
- PHF19 (PHD finger protein 19)
- PTGR3 (prostaglandin reductase 3)
- SP1 (Sp1 transcription factor)
- PARP1 (poly(ADP-ribose) polymerase 1)
- WIZ (WIZ zinc finger)
- KBTBD8 (kelch repeat and BTB domain containing 8)
- ARID5B (AT-rich interaction domain 5B)
- KPNB1 (karyopherin subunit beta 1)
- KMT2D (lysine methyltransferase 2D)
- XPO1 (exportin 1)
- EXD3 (exonuclease 3'-5' domain containing 3)
- ASF1B (anti-silencing function 1B histone chaperone)
- SLC41A3 (solute carrier family 41 member 3)
- LCOR (ligand dependent nuclear receptor corepressor)
- SUPT16H (SPT16 homolog, facilitates chromatin remodeling subunit)
- ZNF207 (zinc finger protein 207)
- DDX6 (DEAD-box helicase 6)
- YWHAB (tyrosine 3-monooxygenase/tryptophan 5-monooxygenase activation protein beta)
- NPBWR1 (neuropeptides B and W receptor 1)
- CRCP (CGRP receptor component)
- SDHB (succinate dehydrogenase complex iron sulfur subunit B)
- PPP4C (protein phosphatase 4 catalytic subunit)
- STAG2 (STAG2 cohesin complex component)
- SON (SON DNA and RNA binding protein)
- NMT1 (N-myristoyltransferase 1)
- ZRANB2 (zinc finger RANBP2-type containing 2)
- HECTD1 (HECT domain E3 ubiquitin protein ligase 1)
- SPATA31H1 (SPATA31 subfamily H member 1)
- NFE2L2 (NFE2 like bZIP transcription factor 2)
- SLC2A13 (solute carrier family 2 member 13)
- CAND1 (cullin associated and neddylation dissociated 1)
- MOAP1 (modulator of apoptosis 1)
- PPP2R1A (protein phosphatase 2 scaffold subunit Aalpha)
- TNRC6B (trinucleotide repeat containing adaptor 6B)
- TTC33 (tetratricopeptide repeat domain 33)
- HMGB2 (high mobility group box 2)
- HAPSTR1 (HUWE1 associated protein modifying stress responses)
- PLEKHF2 (pleckstrin homology and FYVE domain containing 2)
- SNRPA (small nuclear ribonucleoprotein polypeptide A)
- RACGAP1 (Rac GTPase activating protein 1)
- SUPT7L (SPT7 like, STAGA complex subunit gamma)
- LARP4B (La ribonucleoprotein 4B)
- AGO1 (argonaute RISC component 1)
- MRPS2 (mitochondrial ribosomal protein S2)
- MRTO4 (MRT4 homolog, ribosome maturation factor)
- LBR (lamin B receptor)
- RAB5B (RAB5B, member RAS oncogene family)
- ZCCHC3 (zinc finger CCHC-type containing 3)
- TMEM203 (transmembrane protein 203)
- LMNB1 (lamin B1)
- COL4A5 (collagen type IV alpha 5 chain)
- OTUD1 (OTU deubiquitinase 1)
- ABCF1 (ATP binding cassette subfamily F member 1)
- FLOT1 (flotillin 1)
- SIPA1L2 (signal induced proliferation associated 1 like 2)
- PRUNE1 (prune exopolyphosphatase 1)
- ULK4 (unc-51 like kinase 4)
- TOPBP1 (DNA topoisomerase II binding protein 1)
- STK35 (serine/threonine kinase 35)
- HNRNPUL1 (heterogeneous nuclear ribonucleoprotein U like 1)
- TFAP2A (transcription factor AP-2 alpha)
- COPS3 (COP9 signalosome subunit 3)
- ZNF223 (zinc finger protein 223)
- EIF2S2 (eukaryotic translation initiation factor 2 subunit beta)
- DAPK3 (death associated protein kinase 3)
- EIF4G2 (eukaryotic translation initiation factor 4 gamma 2)
- RAP2C (RAP2C, member of RAS oncogene family)
- SNX12 (sorting nexin 12)
- HINT1 (histidine triad nucleotide binding protein 1)
- TNKS2 (tankyrase 2)
- TSLIG3B (tRNA splicing ligase complex subunit 3B)
- NUCKS1 (nuclear casein kinase and cyclin dependent kinase substrate 1)
- H2AX (H2A.X variant histone)
